microRNA set: C-X3-C chemokine receptor activity (GO:0016495)
Species: Homo sapiens
Database: miEAA, GO Annotations indirect mature

microRNAs (1):
hsa-miR-296-3p
